# positive regulation of mRNA binding

Organism: Homo sapiens
Source: Harmonizome dataset GO Biological Process Annotations 2023
Set type: biological process
Association: gene-biological process associations from curated gene annotations
Measurement: association by literature curation

Any process that activates or increases the frequency, rate or extent of mRNA binding. (Gene Ontology, GO_1902416)

Genes (7):
LARP6, EIF4G1, EIF3D, EIF3E, SEPTIN14P20, EIF3C, FMR1

Link: http://amigo.geneontology.org/amigo/term/GO_1902416
